Therapeutic Target Database, successful target

Drugs by highest clinical status
Approved: Glucagon recombinant (binder); Dasiglucagon
Phase 3: Retatrutide
Phase 2: LGD-6972 (antagonist); PF-06291874 (antagonist); LY-2409021 (antagonist); REMD 477; MK-8521 (co-agonist); LY2944876 (modulator); TT-401 (agonist); Efinopegdutide; LY3437943
Phase 1: REGN1193; Pemvidutide; DD01; LY3305677; SAR425899 (modulator); ZP2929 (modulator)
Patented: Heterocycle-containing compound 5 (antagonist); Biphenyl carboxamidopropanoic acid derivative 4 (antagonist); Quinolinyl compound 1 (antagonist); Heterocycle-containing compound 2 (antagonist); Pyrrolidine derivative 6 (antagonist); Picolinamido propanoic acid derivative 2 (antagonist); Spiroimidazolone derivative 4 (antagonist); Spiroimidazolone derivative 6 (antagonist); Quinolinyl compound 2 (antagonist); Biphenyl carboxamidopropanoic acid derivative 2 (antagonist); Spiroimidazolone derivative 5 (antagonist); Heterocycle-containing compound 3 (antagonist); Aromatic ring compound 4 (antagonist); Pyrrolidine derivative 8 (antagonist); Spiroimidazolone derivative 7 (antagonist); Spiroimidazolone derivative 2 (antagonist); Spiroimidazolone derivative 3 (antagonist); Aromatic ring compound 3 (antagonist); Biphenyl carboxamidopropanoic acid derivative 3 (antagonist); PMID25828189-Compound-21 (antagonist); 3-substituted-2-furancarboxylic acid hydrazide derivative 1 (antagonist); Picolinamido propanoic acid derivative 3 (antagonist); Heterocycle-containing compound 4 (antagonist); Picolinamido propanoic acid derivative 1 (antagonist); PMID25828189-Compound-22 (antagonist); Pyrrolidine derivative 7 (antagonist); Spiroimidazolone derivative 1 (antagonist); Biphenyl carboxamidopropanoic acid derivative 1 (antagonist); Heterocycle-containing compound 1 (antagonist); PMID25828189-Compound-19 (antagonist); Aromatic ring compound 1 (antagonist); Aromatic ring compound 2 (antagonist); 3-substituted-2-furancarboxylic acid hydrazide derivative 5 (antagonist)
Discontinued in Phase 1: BAY-73-7977 (antagonist); NN-2501 (antagonist); BAY-27-9955 (antagonist)
Terminated: NNC-252504 (antagonist); DIO-901 (agonist)
Investigative: MAR-531 (modulator); BI-32169 (inhibitor); DwLIP-GCGRrx (binder); [des-His1,Tyr5,Glu9,D-Tyr10]glucagon-NH2 (inhibitor); [des-His1,Tyr5,Glu9]glucagon-NH2 (inhibitor); [des-His1,Tyr5,Glu9,D-Ala10]glucagon-NH2 (inhibitor); [des-His1,Tyr5,Glu9,D-Phe10]glucagon-NH2 (inhibitor); hGCGR antagonist (antagonist); DSR-17759 (antagonist); NNC 92-1687 (antagonist); glucagon-(1-6) (agonist); L-168049 (antagonist); Des-His1[Glu9]glucagon-NH2 (inhibitor)

Function: Regulates the rate of hepatic glucose production by promoting glycogen hydrolysis and gluconeogenesis. Plays an important role in mediating the responses to fasting. Ligand binding causes a conformation change that triggers signaling via guanine nucleotide-binding proteins (G proteins) and modulates the activity of down-stream effectors, such as adenylate cyclase. Promotes activation of adenylate cyclase. Besides, plays a role in signaling via a phosphatidylinositol-calcium second messenger system. G-protein coupled receptor for glucagon that plays a central role in the regulation of blood glucose levels and glucose homeostasis.
Class: GPCR secretin
Synonyms: GLR; GL-R
Gene: GCGR
Target: Glucagon receptor (GCGR)
